ADNP2 (ADNP homeobox 2)
Homo sapiens, ChEA3 tissue library, fibroblast

Content: genes co-expressed with the factor in samples of this tissue

Co-expressed genes (300):
FAM169A, LRBA, ZMYM2, NSD1, NUP205, CHD8, ANAPC1, AFDN, PANK3, KDM1A, GRK3, USP9X, TCF20, ALMS1, RCC2, LIN28A, RIMS4, SALL2, XPO1, NUFIP2, CELF1, TAF4B, EPB41, EPB41L4B, CXADR,
N4BP3, IGF2BP1, MBTD1, MTOR, UBR5, SEPHS1, CBX2, CECR2, DUSP16, PRKDC, RPS6KA1, TRIM71, MDN1, CCDC88C, AIF1L, SET, KIF21B, PPP1CC, DHX9, NAP1L2, RBM12, SEPTIN3, HNRNPC, GRIP1, RBM47,
MATR3, KLHL23, MYCN, CNOT1, KDM5B, CRKL, F11R, BEND4, SALL4, LIN28B, SINHCAF, KIF1A, RBM27, STRBP, RRP1B, PAWR, PHLPP1, HOMER1, KIAA1958, P2RY1, GTPBP1, JARID2, HSP90AB1, TC2N, BCR,
PCDHAC1, RP5-862P8.2, TMEM151B, CELSR3, XRCC5, NELL2, FAM131B, PPM1B, SP4, CHD4, TUBB2B, DHX15, TET1, ARL5B, EIF4B, MAP7, RANBP2, FHIP1A, PHC1, ADAM22, RMND5A, GOLGA2P7, CAMKV, CD24, XKR7,
SF3B3, ZNF678, DENND11, ICE1, ADGRL1, KDF1, ZFP42, CDS1, STK26, SORL1, TICRR, RCOR2, HNRNPU, DCP2, CACNA1B, GRID2, RBM15, ESRP1, TRIM28, TRIM24, SPTBN2, TTI1, VRTN, ZNF525, ATP8A1,
CERS6, PIM2, WDR33, FRAT2, LRPPRC, NUP153, STK35, KDM6A, DENND1C, AP1M2, AGTPBP1, CRIPTO, WSCD1, MAL2, SMARCA5, ZNF609, LAPTM4B, GCNT2, PDZD4, VWDE, CRIP3, FNBP1L, POLR3G, RIMS3, RP11-255H23.2,
DMXL2, BNIP3P9, RLIM, LIG3, TEX15, HTR7, HSPD1, ZNF121, LRATD2, PRKCQ, JMJD1C, ARFGEF3, ADGRV1, CGNL1, PAICS, NUP155, HNRNPL, CHML, PNMA3, JPH3, ACVR2B, SUPT16H, GLDC, L1TD1, PSIP1,
FAT3, SEMA6A, TMEM125, TENT5B, RPRD1A, IL17RD, VASH2, SNRPN, ADD2, USP44, GABRB3, HOOK1, TTC9, GPRIN2, DIDO1, JADE3, JPH1, LRRC8B, AGPAT5, ADCY1, XPO5, FZD3, ZNF649, STRN, NEU3,
G3BP1, COBL, RFWD3, IGF2BP3, NKAIN1, KCNQ2, PPP1R16B, PPM1H, MED12L, GTF3C1, LMTK3, NUCKS1, TUNAR, IQGAP2, MAP3K9, ATF7IP, PLA2G3, TMEM132B, KCNK5, PPFIA3, EPHA1, FGFR2, ARHGAP19, POU2F1, CBLC,
PHF21B, RAB11FIP4, TAFA4, SYNE2, ORC1, HIC2, MEX3A, DDX17, PAK1, BTAF1, AASS, NPM1, SYT6, PROKR1, ACACA, ILF3, PRSS45P, PDE7A, RBM12B, KLKB1, KCNG3, DYRK1A, PUM1, PTBP3, MYEF2,
LCK, TIAM1, PROM1, PALD1, CHD7, LRRN1, RP11-382A20.3, AKAP1, DNMT3B, MED13, PASK, SEMA4D, MCM3, SMPD4, PHF3, PPM1E, EHMT2, KLHDC7A, NBEAL2, PATZ1, CDC25A, CNMD, WNK3, AEN, HMGCR,
SERBP1, HASPIN, OGDHL, RESF1, CKAP5, SCAMP5, UBA2, SLC7A3, DDX21, UNC13A, KIF1B, IGSF9B, MAT1A, SF3B1, DICER1, ZNF398, CDCA7L, PREX2, KIRREL2, ZNF732, SMARCC1, NASP, XPO4, EP300, SMAD4
